Liver Male 40-49
Homo sapiens, Enrichr library GTEx Tissues V8 2023

Set type: genes expressed above or below average in a tissue or tissue sample
Resource: https://gtexportal.org/home/

Up-regulated or higher (100):
APCS, CPB2, SERPINF2, ORM2, HABP2, MST1, CCL16, F12, ALDH8A1, CPN2, F13B, SAA4, APOF, A1CF, CFB, PON1, ITIH4, MBL2, F2, LIPC, PROC, PON3, GDF2, PLG, APOB,
SLC27A5, C4BPA, ITIH3, F11, ASGR1, SDS, PIPOX, AMDHD1, SARDH, ACSM2B, SLC22A1, SERPINC1, CFHR2, HAO1, ITIH1, SERPINA6, MASP2, TDO2, F9, C6, VTN, TTPA, IGFALS, SLC38A4, ASL,
HAO2, KNG1, AKR1C4, TAT, NR1I3, C5, HPN, INHBC, SLC22A9, ABCG8, AMBP, C8G, ABCC6, BAAT, SERPINA1, PROZ, APOH, HPX, ASGR2, ANGPTL3, ANG, CYP8B1, ORM1, CYP2D6, PLGLB2,
MAT1A, C8A, AGXT, GYS2, GC, A1BG, C8B, HP, INS-IGF2, C9, ITIH2, CFHR5, ACSM2A, SLC27A2, CYP2E1, F7, SLCO1B1, KMO, CPS1, CA5A, FGL1, SERPINA7, TFR2, HGD, FGB
